# Egr4 (early growth response 4)

Organism: Mus musculus
Source: DoRothEA, low-confidence levels D and E
Confidence scale: A (highest, curated) to E (lowest, predicted from motifs or co-expression)

Confidence E, positive mode of regulation (475):
Abr, Acvr1b, Adam17, Adam2, Adam30, Adamts13, Adcy5, Agap1, Akap11, Akr1d1, Aldh2, Alkbh6, Alox5, Angptl4, Ank1, Anxa5, Apex1, Api5, Aplp1, Arid4b, Arl3, Arrdc1, Arrdc2, Asxl2, Atosb,
Atp6v0a1, Atp8a2, Atxn2l, AU022252, Aunip, Avp, Axin1, B4galt1, Baiap2, Barhl2, Barx1, Bex1, Bex2, Bpgm, Bpifa3, Brat1, Brd2, Bzw1, C1ql4, C1qtnf4, C1qtnf6, Cacna1a, Cacna1h, Cacng2, Cacng3,
Cacng7, Camk2b, Caps2, Capzb, Cars2, Casp7, Casp9, Cbarp, Cbfa2t3, Ccdc180, Ccdc28b, Ccdc3, Ccer1, Ccl11, Ccnb2, Ccnd3, Cdc42bpg, Cdca4, Cdk5r2, Celf3, Cep72, Cers4, Ces1b, Ces1c, Ces1d,
Ces1g, Ces1h, Cetn3, Cggbp1, Chaf1b, Chid1, Chtf18, Cimip1, Clmn, Cmtm6, Cndp2, Cnot2, Cntn4, Colgalt1, Commd6, Cpped1, Creb3l2, Creb3l4, Crybg1, Csn3, Ctcfl, Ctdnep1, Ctdsp1, Ctdsp2, Cylc1,
D630023F18Rik, Dact1, Dcakd, Ddah1, Defb36, Degs1, Degs1l, Derl3, Dlgap4, Dmtn, Dnajc5, Dnali1, Dpf1, Dse, Dusp2, Dusp23, Dusp5, Ece1, Eci2, Eci3, Eef1a2, Eeig1, Egr1, Egr2, Egr3,
Ehbp1, Elavl4, Elp5, Ep400, Ephb1, Erg, Etv2, Exoc6, Eya1, Fam107b, Fam120b, Fam131a, Fam163a, Fam174c, Fam216b, Fam47e, Fan1, Fbxl6, Fbxo11, Fbxo39, Fgf22, Fndc5, Fndc7, Fosb, Foxf1,
Foxl1, Fscb, Fshb, Fyn, Gabra6, Gan, Garin5b, Gas2l3, Gatad2a, Ggn, Ggps1, Gh, Gigyf1, Gja3, Glipr1l1, Glipr1l3, Glra2, Gmip, Gnl1, Golim4, Gpr157, Gpr6, Gpx4, H3f3a, H6pd,
Has1, Has2, Hbegf, Hcrt, Hes6, Hivep1, Hlf, Hnrnpd, Hnrnpll, Hoxb13, Hsd17b4, Htr5a, Ifngr1, Ift88, Igf2, Igfbp4, Il1a, Il2, Ildr2, Ilf3, Inafm1, Incenp, Ing2, Insm1, Iqcc,
Irf2bp1, Irgc, Irx5, Itpripl1, Jade1, Kcnk9, Kcnmb4, Kcnq2, Kdelr3, Keap1, Kif13b, Klf17, Kmt2b, Lap3, Lcn4, Leng8, Lgi1, Lhx1, Lhx3, Lmbr1, Lrrc27, Lrrc51, Lrrn1, Lsm14b, Lss,
Lysmd2, Macir, Madd, Mael, Malsu1, Mamld1, Man1c1, Mapk8, Mast1, Mblac2, Mgat4b, Mki67, Mlip, Mmd2, Mmgt1, Mov10l1, Mpp2, Mrpl30, Msto1, Mtnap1, Mtx3, Myh9, Myo15a, Myo1b, Myo9a,
Myod1, Naf1, Naif1, Ncoa4, Neurl1a, Neurl4, Neurod1, Neurod6, Nfkbid, Ngb, Nol4, Notch3, Npas4, Npepl1, Nptx1, Nr4a1, Nr4a2, Nyap1, Obi1, Obp2a, Obp2b, Ofd1, Osbpl2, Otos, Otud6a,
Otx2, P3h1, Pak3, Pak4, Pard6b, Pcgf3, Pclo, Pcsk1, Pde4a, Pde7b, Pdlim7, Pdyn, Pdzd4, Pex10, Pfkp, Pgd, Phf2, Pibf1, Pkd1, Plcd1, Plec, Plekhj1, Plppr5, Pmch, Polm,
Ppfibp2, Ppp1r17, Ppp2r3a, Ppp2r5c, Prc1, Prelid2, Prkcg, Prmt8, Prr14l, Prr3, Prss12, Prune2, Psip1, Ptch1, Ptger2, Ptgr1, Pth, Ptpn11, Ptprn, Qtman, Rab1a, Rarg, Rasgrp2, Rel, Rev1,
Rgs12, Rgs7, Rinl, Rit2, Rnf145, Rnf157, Rnf212b, Rnft1, Rnh1, Rora, Rpl22l1, Rps6kl1, Rpusd1, Rsph10b, Rtbdn, Rtf2, Rtl8a, Rtl8b, Rtl8c, Rundc3a, Sall3, Sarm1, Sars1, Sc5d, Scin,
Seh1l, Sema5b, Semg1, Senp8, Setx, Sf3a2, Sfxn2, Sin3b, Six3, Six6, Slc12a5, Slc12a7, Slc16a3, Slc22a6, Slc25a20, Slc25a25, Slc25a33, Slc2a4, Slc32a1, Slc39a1, Slc39a12, Slc39a3, Slc50a1, Slc52a2, Smyd1,
Smyd5, Snai3, Snapc2, Sntg2, Socs4, Sohlh1, Spg21, Spmip5, Spmip9, Ssxa1, Ssxb1, Ssxb10, Ssxb13, Ssxb2, Ssxb3, Ssxb5, Ssxb6, Ssxb8, Ssxb9, St3gal5, Stard8, Stat1, Stk32c, Stmn3, Stx1b,
Stx4a, Susd4, Svs3a, Svs3b, Syt3, Syt4, Syt5, Tbata, Tbc1d21, Tbc1d22a, Tbx6, Tent5c, Tex10, Th, Thbs1, Thop1, Tle3, Tmed1, Tmed9, Tmem131, Tmem134, Tmem217, Tmem235, Tmod2, Tnf,
Tnfrsf12a, Tnip2, Tom1, Traf1, Trh, Trib1, Trnt1, Trp53i13, Trpc1, Trpv3, Tsga10, Ttc21b, Ttyh3, Txn2, U2af1, Uap1l1, Ube2i, Uchl3, Uchl4, Unc45a, Unc5a, Uncx, Usp8, Vav2, Vstm2a,
Vstm2b, Vwa1, Wbp4, Wdhd1, Wdr81, Wnt7a, Wrnip1, Xk, Ypel2, Zbtb1, Zbtb25, Zc2hc1a, Zcchc12, Zcchc18, Zdbf2, Zdhhc17, Zfp354a, Zfp354b, Zfp36l1, Zfp46, Zfp575, Zfp667, Zfp821, Zfpm1, Znhit2
